Organism: Mus musculus
Source: Enrichr library Allen Brain Atlas
Set type: genes expressed above or below the brain average in a brain structure
Resource: http://www.brain-map.org/

Up-regulated or higher (301):
Abcb11 Acoxl Adamts20 Adamts6 Adap2 Afm Agpat3 Ak3 AKR1C4 Alppl2 Ankrd60 Anln Anxa4 Aph1a Arg1 Arhgap30 Arhgef1 Arl9 Asprv1 Atm Baz2b Bdkrb2 Best2 Blmh Bsnd
Btbd1 C11ORF70 C14ORF39 C18ORF25 C1ORF53 C2cd2 C3ORF52 C6ORF136 C7ORF31 C9ORF135 C9ORF89 Ca13 Calcb Calhm6 Capg Carns1 Cavin4 Ccdc14 Ccl1 Cd177 Cd40lg Cdc20 Cdca4 Cel Cenpk
Cenpp Cep350 Cep57l1 Chpt1 Chrng Cimip2b Cldn17 Clvs1 Cnot6l Cops7b Crbn Creb3l2 Ctsk Cyp26b1 Dcn Dcp2 Dcst1 Dnai3 Dnajb7 Dnase1 Dnase1l3 Duoxa1 Ears2 Eddm3b Epha10
Epha2 Erbb3 Ercc8 Esrp2 Etv3 Exoc3 F2rl2 Fam76b Fam98a Fasl Fastkd3 Fbln2 Fbxl17 Fgb Fiz1 Fktn Flvcr1 Gata5 Gcnt3 Gemin4 Gfap Gfus Gja8 Glod5 Glyat
Gmeb2 Gp2 Gp6 Gp9 Gphn Gpr6 Gpx7 Grin3b Gstcd Gulp1 Gzmk H2aj Hadha Hcrtr2 HIST2H2BF Hnrnpa2b1 Hormad2 Hoxa3 Hoxa7 Hoxb1 Hoxb5 Hoxc9 Hoxd3 Hsd11b2 Hsd17b1
Hspb6 Ift88 Ikzf1 Ikzf3 Ikzf4 Il17rc Il36b Iqcb1 Itgbl1 Jpt2 Kank2 Kcna7 Kcnk5 Kctd5 Kdm2b KIAA0825 Krt81 KRTAP13-2 Lcn12 Lcn6 Lgsn Lrrk1 Lsm6 Magee2 Mbd3l1
Med21 Mettl22 Mlxipl Mmp8 Mob3b Mogat2 Morc4 Mpp4 Mpz Mpzl2 Mrpl24 Mrrf Ms4a7 Mybpc2 N4bp2 Nck1 Nfam1 Nfe2l2 Nmral1 Npc1l1 Nppc Nsmce1 Nsun6 Oit3 Osgepl1
P2ry10 Panx3 Pax1 Pcdh9 Pcdhb11 Pcolce Pcsk4 Pfkfb1 Pgap1 Pgm2 Pgpep1 Pgs1 Pik3cg Pinx1 Pla2g10 Pla2g12a Pla2g3 Plau Pnliprp1 Polg2 Polm Pou4f1 Pphln1 Prkcq Prox2
Prss42 Ptges Ptgfr Ptpn18 Ptpn7 Pwwp3b Rabl3 Rbmx2 Rhbdf2 Rilp Rims4 Ripk4 Rnaseh2a Robo4 Rspo4 Runx3 Ryr3 Sart1 Sash3 Scamp2 Sema4a Sema5b Sertad3 Sfmbt2 Sgo1
Shh Shld2 Shq1 Slamf9 Slc16a10 Slc18a3 Slc22a13 Slc47a1 Slc5a11 Slc5a7 Slc7a13 Slc7a1 Slco1c1 SLCO6A1 Spns3 Sprr3 Spz1 Stat5a Stil Stk4 Stra6 Sult1b1 Suox Tab1 Taf12
Taf13 Taf1d Tbc1d16 Tbc1d5 Tc2n Tdg Thap7 Timp1 Tmed6 TMEM110-MUSTN1 Tmem168 Tmem171 Tmem204 Tmem217 Tmem239 Tnfsf12 Tnfsf13b Tnni2 Tomm40 Top2a Topors Tpcn2 Trdmt1 Trib3 Trim31
Trmt2b Troap Trpc7 Tssk2 Txlng Ubac1 Ube2g2 Unc13c Utp6 Uts2 Wasf2 Wbp2 Wdr36 Wee2 Wfdc9 Zbtb26 Zc3h6 Zc3h8 Zfp14 Zfp474 Zfp503 Zfp592 Zfp638 ZNF384 ZNF567
ZNF729

Down-regulated or lower (300):
FAM127C, Mat2a, Sympk, Ncoa3, KIAA0226, Pitpnm1, Kynu, Klhl17, Mrps26, Rogdi, Slain1, Hirip3, Copz1, Marchf10, Bbs2, Arid4a, Taf1a, Rtn1, Ptpn11, Phf12, Arhgap21, Mrps21, Lrp11, Hddc3, Psap, Mtch1,
Pmm2, Hnrnpc, Daam1, Pkm, Wrnip1, Pcdhgc3, Bicc1, Adgrg6, Uqcrc1, Cpe, Blcap, Prmt6, Ypel2, Sun1, Snrpn, Spryd3, Glt6d1, Eif3d, Sh2b1, Tceal9, Leng1, Mthfr, Dctn4, Arl4c, Zfp462,
C3ORF33, Zcchc18, Mxd4, Txndc11, Tmem63b, Dcaf13, Rnf14, Got1, Stip1, Unkl, Mrpl58, Rpl35, Chl1, Atxn10, Arhgef6, Rbm34, Nipal3, Snx13, Khdrbs1, Stau2, Cuedc2, Btbd6, Pcgf1, Ireb2, Mea1,
Rgs7, Zc3h11a, Gpi1, Tmem106b, Ttc14, Kbtbd4, Arap3, Zfp647, Srp72, Gusb, Vps33a, Ipo5, Usp24, Rab13, Uqcr11, Palm, Tex264, Clstn3, Foxo3, Bcap29, Tmx2, Mrps27, Eif4g3, Atp6v0d1, Ddx24,
Ubap2, Rpl17, Pex12, Elavl3, Ints12, Men1, Arhgef11, Vps29, Trim32, Ylpm1, Slc25a3, She, Rps14, Pfkm, Lsm14a, Dpp6, Kidins220, Birc6, Ipo4, Lin7c, Exoc3l, Shkbp1, Chuk, Hcfc1, Dohh,
Sim2, Mis12, Phactr3, ZNF236, Rab3gap1, Dynlrb1, Slc25a11, Ebpl, Pip4k2b, Cstf2, Ppp1r37, Atp5pd, Pea15a, Fry, C11ORF58, Celsr3, Mars1, Tfam, Xab2, Rpl13, Tubgcp5, Lrp8, Cnot1, Apc, Gpat3,
Hsp90aa1, Anks3, Otos, Atp6v1f, Brms1l, Mrpl51, Nudt14, Rab11b, Apba3, C6ORF62, Eif4e2, S1pr3, Map3k11, Rpl13a, Trafd1, Bex1, Tcf21, Polr1d, Gal3st1, Fank1, Upf1, Trpt1, Tmem50a, Ccnk, Toe1,
Selenow, Stx12, Dnajc10, Trap1, Fga, C7ORF43, Prickle2, Rab31, ZNF780A, Hnrnpk, Mrpl17, Gart, Adprh, Maco1, Mrpl21, Fundc2, Oxsr1, Hyou1, Atg2b, Pde6d, Fads2, Cs, Armcx2, Adhfe1, Syngr1,
Phlda1, Ift27, Naca, Cend1, Tnr, Arl2bp, Tor2a, Lrrn3, Smg7, Selenom, Ckb, Elf1, Exosc5, Lin28b, Inha, Zgpat, Kctd11, Vtn, Anks4b, Tubb3, Mettl16, C5ORF51, Fmo2, Mark3, Tnf,
Lin37, Atxn7, Dnaja3, Zfp830, Rnaseh1, Dmtf1, Ddrgk1, Lemd2, Tigd2, Syngr2, Echdc1, Kti12, Mms19, Ddx17, Ranbp10, C6ORF222, St13, Pdxk, Htatsf1, Elavl2, Eme1, Shoc2, Ppcdc, Sec14l2, Ubr3,
Vps53, ZNF25, Slc1a5, Plekha7, Spcs1, Usp4, Actg1, Smu1, Pfdn5, Rps15a, Adipoq, Nkain1, Ap1g1, Ntpcr, Lactb2, Vps26a, Cntfr, Zfp36l1, Mau2, Sfi1, Cnpy3, Rfwd3, Nmt1, Cirsr, Wdr72,
Mid1, Scap, Luc7l, H2ac25, Zfp366, Tceal6, Eprs1, Mrps7, Ercc5, Gstp1, Tnfaip8l1, Macroh2a2, Znrf1, Lyrm4, Rab1a, Ilf3, Me2, Pcbp4, Eif4e3, Dnm1l, Rpl28, Tor1aip2, Fhip2a, Cul3

Gene set: rhombomere 11
